GO term: phagolysosome assembly
Species: Homo sapiens
Database: Gene Ontology annotations
Description: The process that results in the fusion of a phagosome, a vesicle formed by phagocytosis, with a lysosome.
Identifier: GO:0001845
Parent terms: is a lysosome organization; is a vesicle organization; is a organelle assembly; part of phagocytosis; part of phagosome maturation
Child terms with annotated genes: phagosome-lysosome fusion (13)
Aspect: biological process
Evidence codes: IBA biological aspect of ancestor; IMP mutant phenotype

Genes annotated directly (3):
- CORO1A (coronin 1A): involved in, IMP PMID:12132654
- SRPX (sushi repeat containing protein X-linked): involved in, IBA
- RAB14 (RAB14, member RAS oncogene family): involved in, IBA

Further genes annotated to more specific terms (13):
ARL8B CLN3 PIKFYVE PLA2G5 RAB20 RAB34 RAB39A RAB7A RAB7B SYT7 TMEM175 VIPAS39 VPS33B
